BAGE3 (Homo sapiens): relations recorded in curated interaction databases

BAGE3 interacts with CTNNB1 (BIND) [PMID 15304487]; DENND4A (BIND) [PMID 14980218]; E2F4 (BIND) [PMID 15525513, 15782160]; ESR1 (BIND) [PMID 15304487, 15345050, 16009131]; FOXA1 (BIND) [PMID 16009131]; H3-4 (BIND) [PMID 15680324]; H4C1 (BIND) [PMID 15345777]; H4C11 (BIND) [PMID 15345777]; H4C12 (BIND) [PMID 15345777]; H4C13 (BIND) [PMID 15345777]; H4C14 (BIND) [PMID 15345777]; H4C15 (BIND) [PMID 15345777]; H4C16 (BIND) [PMID 15345777]; H4C2 (BIND) [PMID 15345777]; H4C3 (BIND) [PMID 15345777]; H4C4 (BIND) [PMID 15345777]; H4C5 (BIND) [PMID 15345777]; H4C6 (BIND) [PMID 15345777]; H4C8 (BIND) [PMID 15345777]; H4C9 (BIND) [PMID 15345777]; HEATR6 (BIND) [PMID 16009131]; MED1 (BIND) [PMID 15989967]; MED11 (BIND) [PMID 15989967]; MED19 (BIND) [PMID 15989967]; MED21 (BIND) [PMID 15989967].
BAGE3 interacts with MED25 (BIND) [PMID 15989967]; PADI4 (BIND) [PMID 15345777]; POLR2A (BIND) [PMID 15899964, 16009131]; RBL2 (BIND) [PMID 15525513]; SP1 (BIND) [PMID 14980218]; TAF1 (BIND) [PMID 15899964]; TP53 (BIND) [PMID 14980218].